Brittle Diabetes
Homo sapiens, Harmonizome dataset DisGeNET Gene-Disease Associations

Link: https://www.disgenet.org/browser/0/1/0/C0342302
Set type: disease
Association: gene-disease associations curated from genetic association studies
Measurement: genetic association by data aggregation from genome-wide association and other genetic association studies

Genes (44):
- ABCC8 (ATP binding cassette subfamily C member 8)
- AIFM1 (apoptosis inducing factor mitochondria associated 1)
- BACH2 (BACH transcriptional regulator 2)
- C1QTNF6 (C1q and TNF related 6)
- CASP12 (caspase 12 (gene/pseudogene))
- CAT (catalase)
- CCL20 (C-C motif chemokine ligand 20)
- CD69 (CD69 molecule)
- CHRM2 (cholinergic receptor muscarinic 2)
- CLEC16A (C-type lectin domain containing 16A)
- CP (ceruloplasmin)
- CRP (C-reactive protein)
- CTSH (cathepsin H)
- DDIT3 (DNA damage inducible transcript 3)
- FGF21 (fibroblast growth factor 21)
- GLIS3 (GLIS family zinc finger 3)
- HLA-DQA1 (major histocompatibility complex, class II, DQ alpha 1)
- HLA-DQB1 (major histocompatibility complex, class II, DQ beta 1)
- HLA-DRB1 (major histocompatibility complex, class II, DR beta 1)
- HNF1A (HNF1 homeobox A)
- HP (haptoglobin)
- HSD11B2 (hydroxysteroid 11-beta dehydrogenase 2)
- IFNG (interferon gamma)
- IGF1 (insulin like growth factor 1)
- IL10 (interleukin 10)
- IL19 (interleukin 19)
- IL20 (interleukin 20)
- IL27 (interleukin 27)
- IL2RA (interleukin 2 receptor subunit alpha)
- IL6 (interleukin 6)
- INS (insulin)
- ITPR3 (inositol 1,4,5-trisphosphate receptor type 3)
- KCNJ11 (potassium inwardly rectifying channel subfamily J member 11)
- NOS1 (nitric oxide synthase 1)
- NOS3 (nitric oxide synthase 3)
- PAX4 (paired box 4)
- PRKCQ (protein kinase C theta)
- PTPN22 (protein tyrosine phosphatase non-receptor type 22)
- SH2B3 (SH2B adaptor protein 3)
- SLC11A1 (solute carrier family 11 member 1)
- SLC29A3 (solute carrier family 29 member 3)
- STAT3 (signal transducer and activator of transcription 3)
- TNF (tumor necrosis factor)
- TYK2 (tyrosine kinase 2)
